Phenotype: chemical compound excretion: increased (isoamyl acetate)
Species: Saccharomyces cerevisiae S288C
Database: Saccharomyces Genome Database phenotype annotations
Parent terms: is a chemical compound excretion: increased

Genes whose perturbation gives this phenotype (2):
- ATF1 (alcohol O-acetyltransferase): overexpression, classical genetics, 27-fold increase relative to vector control PMID:8085822
- RSP5 (NEDD4 family E3 ubiquitin-protein ligase): reduction of function, classical genetics PMID:16217550
